anterograde axonal protein transport
Macaca mulatta, Gene Ontology annotations

The directed movement of proteins along microtubules from the cell body toward the cell periphery in nerve cell axons.

Identifier: GO:0099641
Parent terms: is a anterograde axonal transport; is a axo-dendritic protein transport; is a protein localization to presynapse
Child terms with annotated genes: anterograde axonal transport of neurotransmitter receptor complex (1)
Aspect: biological process
Evidence codes: IEA electronic annotation

Genes annotated directly (3):
- DLG2 (discs large MAGUK scaffold protein 2): involved in, IEA
- HSPB1 (heat shock protein family B (small) member 1): involved in, IEA
- MAP1A (microtubule associated protein 1A): involved in, IEA

Further genes annotated to more specific terms (1):
NETO1
